Pierson syndrome
Drosophila melanogaster, Alliance of Genome Resources disease annotations

A syndrome characterized by nephrotic syndrome with diffuse mesangial sclerosis, proteinuria, microcoria, absence of the pupillary dilator muscle in the iris, ciliary muscle atrophy, and abnormal eye development with lens-shape, retinal and corneal anomalies that has material basis in homozygous or compound heterozygous mutation in the LAMB2 gene on chromosome 3p21.

Identifier: DOID:0060852
Synonyms: congenital nephrotic syndrome with ocular abnormalities and congenital myasthenic syndrome; microcoria and congenital nephrotic syndrome; microcoria-congenital nephrosis syndrome; microcoria-congenital nephrotic syndrome
Parent terms: is a autosomal recessive disease; is a nephrotic syndrome; is a pupil disease; is a Multiple Abnormalities; is a Eye Abnormalities
Evidence codes: IEA electronic annotation

Associated genes (1):
- by (blistery): implicated via orthology, IEA based on Tns2 (Mmu)
